Transcription factor: IRF7 (interferon regulatory factor 7)
Species: Homo sapiens
Database: ChEA3 tissue library, lung
Content: genes co-expressed with the factor in samples of this tissue

Co-expressed genes (300):
TYMP, TAP1, IFIH1, ADAM8, PARP10, RNASET2, HLA-B, ISG20, CMPK2, HLA-C, LCP2, HLA-A, IFI35, PNRC1, PTK2B, STAT5A, SAMSN1, LSP1, NFKBIE, ARID5A, NCF4, RNF19B, RPS6KA1, OAS2, NOD2,
IFI6, EPSTI1, ARHGAP45, ETV7, IL4I1, IRF1, SIPA1, CD300A, GCH1, WAS, CD53, SHFL, GMIP, GBP2, HSH2D, RELT, SCO2, SRGN, INPP5D, UBE2L6, MX1, RIN3, TMC6, GSDMD, PIM3,
MYO1F, BCL2A1, PIK3R5, PREX1, DEF6, PYCARD, TNFRSF1B, TNFRSF14, BTG1, RASSF5, IRF9, TBC1D10A, RGS19, CYBA, ZC3H12A, MYO1G, RNF166, HCLS1, RALGDS, MOB3A, CYTH4, BST2, ELL, PIM2, ITGB2,
NFKBID, NFKB1, NCF1B, FGD3, LTB, IFIT2, VAV1, MAP3K8, IFI44, IL10RA, RGS14, ARHGAP9, SMAP2, IL2RG, CYTH1, SPSB3, GBP5, RHBDF2, TRABD, FES, ARRDC2, SELL, ARHGAP4, PPP1R15A, DHX58,
RIPK3, LCP1, ID2, ACAP1, SNX20, BCL3, GUK1, ADGRE5, CLEC2B, OASL, DPEP2, IGFLR1, IFITM1, CSRNP1, LAPTM5, HERC5, CNOT8, PELI1, TAGAP, TCIRG1, TRAF1, CCDC88B, GTPBP1, PSMB10, SLA,
CXCL10, IFIT3, PSMB8, PARP12, GNA15, SLC49A3, CREM, TNFRSF18, IRF4, TRADD, PDE4B, CNPY3, PARVG, CORO7, JAML, SPATA2L, VSIR, ZBTB48, GRK2, LILRB2, WTAP, ICAM3, RTP4, GPR183, IRF8,
CIDEB, TREX1, FGR, SERPINB9, LILRB3, EVI2A, APBB1IP, THEMIS2, RELB, MXD1, NCF1C, LIMD2, CD83, TNFRSF4, RASAL3, RARA, LPAR2, NFKBIZ, DOCK2, IL10RB, IKZF1, SELENOK, PIK3AP1, FMNL1, SYTL3,
NFKBIA, CYBC1, LYN, PIM1, ANKRD37, ALOX5AP, TFEB, YPEL3, RNF149, CCDC69, HAPLN3, OGFR, RCSD1, PHF1, PLEKHF1, MIIP, CYTIP, RNASE6, PIK3IP1, S1PR4, GPR132, XBP1, DUSP1, SOCS1, SIGLEC7,
NFATC1, FBXO6, MMP9, IL27RA, SERTAD1, UBE2D3, PSME1, PLSCR1, TINF2, LIPN, FCGR1BP, TASL, HELZ2, IL18R1, PLAAT4, PLK3, IFITM2, TLR1, SECTM1, OAS3, GBP1, PIK3CD, HLA-DRB1, SLC2A3, DDIT4,
DENND1C, GMFG, TNF, PTPN6, ARHGAP27, IL16, NCF1, CXorf65, RAB24, C3AR1, SASH3, TIPE2, YJU2B, OSM, TIFA, CMTM3, LPXN, LILRB1, DUSP2, TNFAIP3, ARHGAP30, NINJ1, IVNS1ABP, MGAT1, PDE4A,
TANK, DNAJB9, IL18RAP, TOM1, CD7, CXCL11, SPI1, ITGB7, SH3TC1, DPP7, CD14, NDEL1, STX11, RAC2, CASP1, SARAF, ADORA2A, ARRDC1, GPR108, RNPEPL1, STK10, SP140, IL2RB, CD300LF, EVI2B,
TYROBP, KCNAB2, SAT1, PILRA, FPR1, PTPRE, ACADS, CCR7, GUSB, EHD1, FYN, PRKD2, CD48, GPR84, TBC1D10C, PPM1M, GRK6, TRIM21, RNF130, PHF11, LINGO3, CCRL2, CCR1, APOBEC3A, CAPG
